Organism: Homo sapiens
Source: DSigDB
Evidence: Therapeutic Target Database

Inhibitor (5):
- PRKCD (protein kinase C delta)
- PRKCE (protein kinase C epsilon)
- PRKCG (protein kinase C gamma)
- PRKCH (protein kinase C eta)
- PRKCQ (protein kinase C theta)

Compound: CHEMBL206866
